# Ion Homeostasis R-HSA-5578775

Organism: Homo sapiens
Source: Enrichr library Reactome 2022
Set type: genes taking part in a curated pathway
Resource: https://reactome.org/download-data

Genes (50):
ATP1B2 DMPK SLC8A2 FXYD1 ITPR3 CAMK2G SLC8A3 TRPC1 RYR1 ATP2B3 RYR2 CAMK2A FXYD7 TRDN AHCYL1 KCNJ11 ATP1A3 CAMK2B SRI ATP1A2 ITPR1 FXYD3 CLIC2 ORAI2 ABCC9
SLN ATP2A1 ATP1B3 STIM1 NANOS1 TNNI3 ATP2B4 FKBP1B PLN FXYD2 FXYD6-FXYD2 CAMK2D ATP1B1 ORAI1 ATP1A4 PRKCA CALM1 RYR3 ITPR2 ATP2A3 ATP2A2 ASPH ATP2B1 SLC8A1 FXYD4
